MBD3 (methyl-CpG binding domain protein 3)
Homo sapiens, ChEA3 tissue library, osteoblast

Content: genes co-expressed with the factor in samples of this tissue

Co-expressed genes (300):
TRMT61A, RABL6, NELFB, ORAI1, LRWD1, PYCR2, MAZ, NUP62, TOMM40, GNB1L, CSK, PAGR1, NSUN5, SLC39A3, BOP1, KIFC3, GMPPB, RRP1, RRP9, TMEM203, UBE2M, DDX49, ZMYND19, RBM42, NELFA,
CTU2, ENTR1, ATAD3A, RPUSD1, UBE2J2, ZNF787, RCE1, ADISSP, POLR2E, ESS2, TELO2, ADRM1, PDXP, IFRD2, MRPL4, CCDC137, TRAF2, ZNF598, MCRIP1, RCC1, PEMT, BTBD6, SPINDOC, CD2BP2, FASTKD4,
IMP4, DNAJA3, RRP12, NR2C2AP, PGAM5, AP1M1, GIT1, DAZAP1, ANKRD54, GTF2F1, MIIP, TYRO3, GAS2L1, SLC25A6, GNB2, HSPBP1, NLE1, DDX54, MTG2, NOC2L, SLC52A2, MYO19, XRCC1, C1orf159, GTPBP6,
APH1A, TONSL, CCDC124, POLR3H, TCOF1, RRP7A, MAP3K11, PPP4C, PRPF31, DOHH, RAD23A, KLHL25, PUF60, SGTA, CLN6, AKT1, HGH1, TRMT1, PPP1R14B, TIMM13, SLC66A1, EIF5A, C19orf47, GPATCH3, MED22,
CLPP, SPOUT1, ARMC6, TWF2, GIPC1, SCO2, REXO4, PCBP1, SF3A2, THOP1, VARS1, DDX39A, TEDC2, PKMYT1, UBL4A, AARS2, RNF126, DPM2, SART1, WDR46, MAP2K2, DHX37, DHX30, ABT1, GRWD1,
TEDC1, BORCS8-MEF2B, SSNA1, RRS1, ALYREF, RASSF1, TBC1D10B, DMAC2, NME1-NME2, CHMP1A, HYAL2, PTGES2, OAZ1, CIAO3, RFXANK, AGAP2, VPS37B, PAQR4, RNPS1, PUS1, E2F1, MYG1, U2AF2, EPN1, DDX23,
SLC35B1, FANCE, POLD1, HAUS8, REEP4, FLAD1, RELL2, MEPCE, STK25, CXXC1, VPS4A, THAP4, SLC25A39, NOB1, EBNA1BP2, TARBP2, RANBP3, TSSC4, STUB1, URM1, RALY, DGKZ, ESRRA, TRIP6, TIMM50,
PSMA7, MRM1, ZDHHC12, DUS3L, CDC25A, C19orf48P, NOC4L, SMPD4, CTB-50L17.10, POP7, ELOF1, SLC35A4, ARF1, CPNE2, ST3GAL4, STRN4, PRMT1, GFUS, ERF, DNMT1, MRTO4, DDX19A, HPDL, SURF6, CDK2AP2,
THAP3, DNAJC9, CLUH, ELP6, RABEP2, PSMD4, TSEN54, TCF19, CCND3, CCDC12, XKR5, PPP5C, PRPF19, RECQL4, SIRT6, PLEKHO1, PES1, PSMC4, TWNK, EGLN2, NDUFS7, MCM10, ARF5, DCAF15, RGS19,
KEAP1, ZNF689, RAB35, PUSL1, LRRC45, CDC45, MRPS26, CSNK1G2, CIZ1, ACD, TAF6L, TOE1, JMJD8, CHMP6, C19orf25, HNRNPAB, RHOG, E2F2, SSU72, RBM38, ZNF784, NUBP2, COPE, ZNF205, NUDC,
IRAK1, MAD2L2, EIF2B5, NCLN, SHARPIN, NTMT1, RHBDD3, TMEM222, YJU2, EEF2KMT, FEN1, CDC6, RITA1, BAP1, ZFPL1, AUNIP, LMF2, CDC34, NAIF1, AXIN1, TNFRSF12A, GCDH, PYCR3, TMEM201, TIMM44,
BUD13, SDF2L1, TRIM28, AEN, BCL2L12, FAM174C, ASCC2, AAMP, DHX16, HGS, ASPSCR1, TMEM177, SYMPK, FEM1A, ARMC7, SLC5A6, RPS6KA4, EEF1D, MED16, MYBBP1A, CDK2, TAGLN2, CDCA5, SNX15, DHODH
